Organism: Homo sapiens
Source: Enrichr library DisGeNET
Set type: genes associated with a disease
Resource: https://www.disgenet.org

Genes (31):
- ABCB1 (ATP binding cassette subfamily B member 1)
- AKR1A1 (aldo-keto reductase family 1 member A1)
- ANXA4 (annexin A4)
- AOX1 (aldehyde oxidase 1)
- BAX (BCL2 associated X, apoptosis regulator)
- BCL2 (BCL2 apoptosis regulator)
- CA2 (carbonic anhydrase 2)
- CD34 (CD34 molecule)
- CD44 (CD44 molecule (IN blood group))
- CEACAM5 (CEA cell adhesion molecule 5)
- FBN2 (fibrillin 2)
- FCGRT (Fc gamma receptor and transporter)
- GFER (growth factor, augmenter of liver regeneration)
- GPC3 (glypican 3)
- HNF4A (hepatocyte nuclear factor 4 alpha)
- IL18 (interleukin 18)
- KMT2D (lysine methyltransferase 2D)
- KRAS (KRas proto-oncogene, GTPase)
- MAZ (MYC associated zinc finger protein)
- MIR210 (microRNA 210)
- NOTCH1 (notch receptor 1)
- NOTCH2 (notch receptor 2)
- PCYT1A (phosphate cytidylyltransferase 1A, choline)
- PIK3CA (phosphatidylinositol-4,5-bisphosphate 3-kinase catalytic subunit alpha)
- PROX1 (prospero homeobox 1)
- RUNX3 (RUNX family transcription factor 3)
- SLC25A20 (solute carrier family 25 member 20)
- TGFB1 (transforming growth factor beta 1)
- TP53 (tumor protein p53)
- VEGFA (vascular endothelial growth factor A)
- XDH (xanthine dehydrogenase)

Gene list: Columnar Cell Change of the Breast
